# rRNA (adenine-N1-)-methyltransferase activity

Organism: Homo sapiens
Source: Gene Ontology annotations
Aspect: molecular function
Evidence codes: IBA biological aspect of ancestor

Catalysis of the reaction: S-adenosyl-L-methionine + adenine(645) in 25S rRNA = S-adenosyl-L-homocysteine + N(1)-methyladenine(645) in 25S rRNA.

Genes annotated directly (1):
- RRP8 (ribosomal RNA processing 8): enables, IBA

Identifier: GO:0106142
Parent terms: is a rRNA (adenine) methyltransferase activity
